# positive regulation of antimicrobial peptide production

Organism: Rattus norvegicus
Source: Gene Ontology annotations
Aspect: biological process
Evidence codes: IEA electronic annotation; ISO sequence orthology

Any process that activates or increases the frequency, rate, or extent of antimicrobial peptide production.

Genes annotated directly (2):
- Il17f (interleukin 17F): involved in, IEA; ISO
- Il17a (interleukin 17A): involved in, ISO

Further genes annotated to more specific terms (3):
- Klk1c10 (kallikrein 1-related peptidase C10)
- Pgc (progastricsin)
- Nod2 (nucleotide-binding oligomerization domain containing 2)

Identifier: GO:0002225
Synonyms: antimicrobial peptide induction; up regulation of antimicrobial peptide production; up-regulation of antimicrobial peptide production; upregulation of antimicrobial peptide production
Parent terms: is a positive regulation of production of molecular mediator of immune response; is a positive regulation of antimicrobial humoral response; is a regulation of antimicrobial peptide production
Regulates: positively regulates antimicrobial peptide production
Child terms with annotated genes: positive regulation of antibacterial peptide production (3); positive regulation of antimicrobial peptide biosynthetic process (1)
